Pathway: fatty acid biosynthetic pathway
Species: Homo sapiens
Database: Rat Genome Database Pathway Ontology annotations
Description: Acetyl-CoA, the starting material for fatty acid biosynthesis, can be derived from amino acid and lipid degradation or the oxidative decarboxylation of pyruvate. Fatty acid biosynthesis involves the condensation of C2 units; it requires seven enzymatic reactions which are carried out by the multifunctional enzyme fatty acid synthase.
Identifier: PW:0000029
Parent terms: is a fatty acid metabolic pathway
Child terms with annotated genes: fatty acid elongation pathway (7)
Evidence codes: EXP inferred from experiment; IEA electronic annotation; ISO sequence orthology; TAS traceable author statement

Genes annotated directly (3):
- ACACA (acetyl-CoA carboxylase alpha): EXP from SMPDB; TAS PMID:17882277; IEA from KEGG; 1 more
- ACLY (ATP citrate lyase): TAS PMID:17882277; ISO PMID:11735100
- FASN (fatty acid synthase): EXP from SMPDB; TAS PMID:17882277; TAS PMID:19181734; 2 more

Genes annotated directly: IEA from KEGG (4):
OXSM, MCAT, ACACB, OLAH

Further genes annotated to more specific terms (7):
- ACAA2 (acetyl-CoA acyltransferase 2)
- ECHS1 (enoyl-CoA hydratase, short chain 1)
- HADHA (hydroxyacyl-CoA dehydrogenase trifunctional multienzyme complex subunit alpha)
- HADHB (hydroxyacyl-CoA dehydrogenase trifunctional multienzyme complex subunit beta)
- HSD17B10 (hydroxysteroid 17-beta dehydrogenase 10)
- MECR (mitochondrial trans-2-enoyl-CoA reductase)
- PPT1 (palmitoyl-protein thioesterase 1)
